microRNA: hsa-miR-17-5p
Species: Homo sapiens
Database: miRecords validated targets

Validated targets (1):
- CXCL8 (C-X-C motif chemokine ligand 8): PMID 20406904
